Disease: photosensitivity disease
Species: Xenopus laevis
Database: Alliance of Genome Resources disease annotations
Description: Abnormal responses to sunlight or artificial light due to extreme reactivity of light-absorbing molecules in tissues. It refers almost exclusively to skin photosensitivity, including sunburn, reactions due to repeated prolonged exposure in the absence of photosensitizing factors, and reactions requiring photosensitizing factors such as photosensitizing agents and certain diseases. With restricted reference to skin tissue, it does not include photosensitivity of the eye to light, as in photophobia or photosensitive epilepsy.
Identifier: DOID:3159
Synonyms: actinic dermatitis; Actinic Reticuloid Syndrome; Actinic Reticuloid Syndromes; Chronic Actinic Dermatitis; Photodermatitis; Photosensitivity Disorder
Parent terms: is a dermatitis; is a skin disease
Child terms with annotated genes: xeroderma pigmentosum (9); UV-sensitive syndrome (2); Kindler syndrome (2); photosensitive trichothiodystrophy (3)
Evidence codes: IEA electronic annotation

Associated genes (1):
- brd2.S (bromodomain containing 2 S homeolog): implicated via orthology, IEA based on BRD2 (Hsa)

Further genes annotated to more specific terms (14):
ddb2.L, ddb2.S, ercc2.L, ercc3.L, ercc4.L, ercc5.L, ercc8.S, fermt1.L, fermt1.S, gtf2h5.L, polh.S, uvssa.L, xpa.L, xpc.L
